# negative regulation of amyloid precursor protein catabolic process (GO:1902992)

Organism: Homo sapiens
Source: miEAA, GO Annotations mature

microRNAs (4):
- hsa-miR-29b-3p
- hsa-miR-107
- hsa-miR-29a-3p
- hsa-miR-15b-5p
